# tetrahydrofolylpolyglutamate metabolic process

Organism: Macaca mulatta
Source: Gene Ontology annotations
Aspect: biological process
Evidence codes: IBA biological aspect of ancestor

The chemical reactions and pathways involving tetrahydrofolylpolyglutamate, a folate derivative comprising tetrahydrofolate attached to a chain of glutamate residues.

Genes annotated directly (1):
- GGH (gamma-glutamyl hydrolase): involved in, IBA

Further genes annotated to more specific terms (1):
- FPGS (folylpolyglutamate synthase)

Identifier: GO:0046900
Synonyms: tetrahydrofolyl-[Glu](n) metabolic process; tetrahydrofolyl-[Glu](n) metabolism; tetrahydrofolylpolyglutamate metabolism
Parent terms: is a folic acid-containing compound metabolic process
Child terms with annotated genes: tetrahydrofolylpolyglutamate biosynthetic process (1)
